Organism: Homo sapiens
Source: miEAA, miRPathDB GO Biological process mature

microRNAs (4):
hsa-miR-3914, hsa-miR-4467, hsa-miR-572, hsa-miR-585-3p

microRNA set: protein localization to synapse
